PD004929
Homo sapiens, Probes & Drugs

Targets (4):
- CDC37 (cell division cycle 37, HSP90 cochaperone): biochemical pActivity 6.91
- ERBB2 (erb-b2 receptor tyrosine kinase 2): biochemical pActivity 6.69
- HSP90AA1 (heat shock protein 90 alpha family class A member 1): biochemical pActivity 7.41
- HSP90AB1 (heat shock protein 90 alpha family class B member 1): biochemical pActivity 5.08; cellular pActivity 7.26
